Organism: Drosophila melanogaster
Source: Alliance of Genome Resources disease annotations
Evidence codes: IEA electronic annotation

Associated genes (12):
- Appl (beta amyloid protein precursor-like): implicated via orthology, IEA based on App (Rno)
- Dhod (Dihydroorotate dehydrogenase): implicated via orthology, IEA based on Dhodh (Rno)
- FoxP (Forkhead box P): marker via orthology, IEA based on Foxp3 (Rno)
- fra (frazzled): marker via orthology, IEA based on Dcc (Rno)
- Hmgcr (HMG Coenzyme A reductase): implicated via orthology, IEA based on Hmgcr (Rno)
- Nos (Nitric oxide synthase): marker via orthology, IEA based on Nos2 (Rno)
- Rho1 (Rho1): marker via orthology, IEA based on Rhoa (Rno)
- sima (similar): marker via orthology, IEA based on Epas1 (Rno), Hif1a (Rno)
- Tehao (tehao): marker via orthology, IEA based on Tlr2 (Rno); IEA based on Tlr4 (Rno)
- Tl (Toll): marker via orthology, IEA based on Tlr2 (Rno); IEA based on Tlr4 (Rno)
- Toll-9 (Toll-9): marker via orthology, IEA based on Tlr2 (Rno)
- Tollo (tollo): marker via orthology, IEA based on Tlr4 (Rno)

Further genes annotated to more specific terms (90):
AstC-R2, Blos2, btl, Bx42, Ca-alpha1D, Ca-alpha1T, cact, CAH1, CAH3, CalpA, CalpB, Cat, CatB, CG30016, CG42673, CG43366, CG7724, CrebB, D, dap, Dcp-1, Decay, Drice, Dsp1, Egfr,
fne, Fur2, Gli, GlnRS, gskt, Ho, hop, htl, Irk1, Jra, Lamp1, LRP1, LysRS, Mhc, mTor, nan, nec, Nf1, Nlg1, Nlg2, Nlg3, Nlg4, Nmdar1, Nmdar2, Nmnat,
para, PCNA, PCNA2, Polr3I, Psi, Pu, Pvr, Ran, RanGAP, Rchy1, schlank, sgg, Shaw, Shawl, Sod1, Sod3, Spn27A, Spn28B, Spn28Da, Spn28Dc, Spn28F, Spn31A, Spn38F, Spn42Dc, Spn42Dd,
Spn43Aa, Spn47C, Spn53F, Spn55B, Spn85F, Spn88Ea, Spn88Eb, Src42A, srl, sta, Sur, Timp, Tsp, VGlut, vn

Disease: neuritis
A general term indicating inflammation of a peripheral or cranial nerve. Clinical manifestation may include PAIN; PARESTHESIAS; PARESIS; or HYPESTHESIA.
Identifier: DOID:1803
Synonyms: neuritides; Peripheral Neuritides; Peripheral Neuritis; Polyneuritides; Polyneuritis; Sensory Neuritides
Parent terms: is a peripheral nervous system disease; is a neuropathy; is a Inflammation
Child terms with annotated genes: mononeuritis (93)
